Organism: Homo sapiens
Source: Alliance of Genome Resources disease annotations
Evidence codes: IAGP association of genotype and phenotype

Associated genes (1):
- PIK3CA (phosphatidylinositol-4,5-bisphosphate 3-kinase catalytic subunit alpha): implicated, IAGP

Disease: Cowden syndrome 5
A Cowden syndrome that has material basis in heterozygous mutation in the PIK3CA gene on chromosome 3q26.
Identifier: DOID:0081001
Synonyms: Cowden disease 5; CWS5; PIK3CA CONSTITUTIONAL SYNDROME
Parent terms: is a autosomal dominant disease; is a Cowden syndrome
